Relations of Homo sapiens PPP6C in MSigDB transcription factor motif sets, through Pathway Commons

PPP6C has its expression controlled by E4F1; GTF3A; TFCP2.